Organism: Nakaseomyces glabratus CBS 138
Source: Gene Ontology annotations
Aspect: molecular function
Evidence codes: IEA electronic annotation

Genes annotated directly (3):
- CAGL0I04290g: enables, IEA
- CAGL0M05159g: enables, IEA
- CAGL0M07513g: enables, IEA

GO term: double-stranded RNA binding
Binding to double-stranded RNA.
Identifier: GO:0003725
Synonyms: dsRNA binding
Parent terms: is a RNA binding
